cranial ganglion development
Xenopus tropicalis, Gene Ontology annotations

The process whose specific outcome is the progression of a cranial ganglion over time, from its formation to the mature structure.

Identifier: GO:0061550
Parent terms: is a ganglion development; part of cranial nerve development
Aspect: biological process
Evidence codes: IMP mutant phenotype

Genes annotated directly (1):
- magoh (mago homolog, exon junction complex subunit): acts upstream of or within, IMP PMID:14745953
